Organism: Mus musculus
Source: miEAA, MNDR mature

microRNAs (2):
- mmu-miR-216a-5p
- mmu-miR-21a-3p

microRNA set: acute pancreatitis
